Relations of Homo sapiens PMEL in MSigDB transcription factor motif sets, through Pathway Commons

PMEL has its expression controlled by AR; FOXO4; HAND1; MAX; MYB; MYC; NHLH1; POU2F1; PPARA; REPIN1; SOX9; SP1; SREBF1; TCF3; TEAD1; TFDP1.